# autosomal dominant isolated macrothrombocytopenia 1

Organism: Caenorhabditis elegans
Source: Alliance of Genome Resources disease annotations
Evidence codes: IEA electronic annotation

A thrombocytopenia that is characterized by macrothrombocytopenia with normal platelet aggregation and has material basis in autosomal dominant inheritance of mutation in the tubulin beta-1 (TUBB1) gene on chromosome 20q13.3.

Associated genes (5):
- tbb-4 (Tubulin beta-4 chain): implicated via orthology, IEA based on TUB2 (Sce)
- ben-1 (Tubulin beta chain): implicated via orthology, IEA based on TUB2 (Sce)
- tbb-1 (Tubulin beta chain): implicated via orthology, IEA based on TUB2 (Sce)
- mec-7 (Tubulin beta-1 chain): implicated via orthology, IEA based on TUB2 (Sce), TUBB1 (Hsa)
- tbb-2 (Tubulin beta-2 chain): implicated via orthology, IEA based on TUB2 (Sce)

Identifier: DOID:0090102
Synonyms: autosomal dominant macrothrombocytopenia TUBB1-related; MACTHC1; TUBB1-RELATED CONDITION
Parent terms: is a autosomal dominant disease; is a Isolated Macrothrombocytopenia
